metanephric connecting tubule development
Mus musculus, Gene Ontology annotations

The process whose specific outcome is the progression of the metanephric connecting tubule over time, from its formation to the mature structure. The metanephric connecting tubule is a tubular segment of the metanephric nephron; it connects the distal convoluted tubule to the collecting duct in the metanephros.

Identifier: GO:0072286
Synonyms: metanephric connecting duct development
Parent terms: is a connecting tubule development; is a metanephric nephron tubule development
Aspect: biological process
Evidence codes: IEP expression pattern

Genes annotated directly (1):
- Calb1 (calbindin 1): involved in, IEP PMID:18618131
